Organism: Drosophila melanogaster
Source: Alliance of Genome Resources disease annotations
Evidence codes: IEA electronic annotation

Associated genes (14):
- srp (serpent): implicated via orthology, IEA based on Gata1 (Mmu) | marker via orthology, IEA based on GATA1 (Hsa)
- Xpd (Xeroderma pigmentosum D): implicated via orthology, IEA based on ERCC2 (Hsa)
- p53 (p53): marker via orthology, IEA based on TP53 (Hsa)
- trx (trithorax): implicated via orthology, IEA based on KMT2A (Hsa)
- Calr (Calreticulin): implicated via orthology, IEA based on CALR (Hsa), Calr (Mmu)
- Lnk (Lnk): implicated via orthology, IEA based on SH2B3 (Hsa)
- Pvr (PDGF- and VEGF-receptor related): marker via orthology, IEA based on FLT3 (Hsa)
- hop (hopscotch): implicated via orthology, IEA based on JAK2 (Hsa), Jak2 (Mmu)
- Myb (Myb oncogene-like): implicated via orthology, IEA based on Myb (Mmu)
- E(z) (Enhancer of zeste): implicated via orthology, IEA based on EZH2 (Hsa)
- GATAd (GATAd): marker via orthology, IEA based on GATA1 (Hsa) | implicated via orthology, IEA based on Gata1 (Mmu)
- Smr (Smrter): implicated via orthology, IEA based on Ncor2 (Mmu)
- Cdc42 (Cell division cycle 42): implicated, CEA (P{UASp-Cdc42.R186C}unspecified) PMID:32303876
- Ercc1 (Ercc1): marker via orthology, IEA based on ERCC1 (Hsa)

Disease: myelofibrosis
A myeloid neoplasm that is located in the bone marrow which results in bone marrow being replaced by fibrous (scar) tissue.
Identifier: DOID:4971
Synonyms: Agnogenic Myeloid Metaplasia; agnogenic myeloid metaplasias; aleukemic myelosis; bone marrow fibroses; Bone Marrow Fibrosis; Chronic Idiopathic Myelofibrosis
Parent terms: is a myeloid neoplasm
